Sarcoglycans (SGC)
Homo sapiens, HGNC gene groups

The sarcoglycans are transmembrane proteins found in the plasma membrane of muscle cells. Sarcoglycans assemble into the sarcoglycan complex, a subcomplex within the dystrophin glycoprotein complex (DGC) that associates with dystrophin and mediates muscle membrane stability. Each of the six human sacrcoglycan genes is encoded by eight identically placed exons, consistent with preserved gene structure and multiple gene duplication events. Mutations in sarcoglycan genes lead to muscular dystrophy and cardiomyopathy in both humans and mice. References: PMID:10679964, PMID:12189167.

Identifier: HGNC group 3801

Members (6):
- SGCA (sarcoglycan alpha)
- SGCB (sarcoglycan beta)
- SGCD (sarcoglycan delta)
- SGCE (sarcoglycan epsilon)
- SGCG (sarcoglycan gamma)
- SGCZ (sarcoglycan zeta)
